Gene set: RASSF8
Species: Homo sapiens
Database: Enrichr library BioPlex 2017
Set type: proteins that physically interact with the named protein or belong to its complex
Resource: http://bioplex.hms.harvard.edu/

Genes (16):
- ZNF639 (zinc finger protein 639)
- FAAP100 (FA core complex associated protein 100)
- PRKCI (protein kinase C iota)
- PCM1 (pericentriolar material 1)
- POC1A (POC1 centriolar protein A)
- GOLGA2 (golgin A2)
- FRMD6 (FERM domain containing 6)
- ZBTB2 (zinc finger and BTB domain containing 2)
- PARD3 (par-3 family cell polarity regulator)
- PPP1R13B (protein phosphatase 1 regulatory subunit 13B)
- CEP44 (centrosomal protein 44)
- PPP1CC (protein phosphatase 1 catalytic subunit gamma)
- TP53BP2 (tumor protein p53 binding protein 2)
- CORO1A (coronin 1A)
- GOLPH3 (golgi phosphoprotein 3)
- PPP1CA (protein phosphatase 1 catalytic subunit alpha)
